GO term: cellular response to interleukin-7
Species: Xenopus laevis
Database: Gene Ontology annotations
Description: Any process that results in a change in state or activity of a cell (in terms of movement, secretion, enzyme production, gene expression, etc.) as a result of an interleukin-7 stimulus.
Identifier: GO:0098761
Synonyms: cellular response to IL-7
Parent terms: is a cellular response to cytokine stimulus; is a response to interleukin-7
Aspect: biological process
Evidence codes: IEA electronic annotation

Genes annotated directly (2):
- jak1.L (Janus kinase 1 (a protein tyrosine kinase) L homeolog): acts upstream of or within, IEA
- jak1.S (Janus kinase 1 (a protein tyrosine kinase) S homeolog): acts upstream of or within, IEA
